Organism: Homo sapiens
Source: ChEA3, ARCHS4 co-expression library
Content: the 300 genes whose expression follows the factor's most closely across public RNA-seq samples

Co-expressed genes (300):
KLHL38 MYLK2 TMOD4 ASB10 MYOZ1 STAC3 PYGM SYPL2 COX6A2 ANKRD23 FBP2 CKM MYBPC2 SMTNL1 ACTA1 CASQ1 DHRS7C PGAM2 TNNI2 CACNA1S MYOT RPL3L TNNT3 DUSP13B PERM1
ATP2A1 ENO3 SMTNL2 MYADML2 CACNG1 ADSS1 AMPD1 SLN TRIM54 SEMA6C FHL3 TNNC2 FITM1 SCN4A TCAP SMCO1 TMEM38A HJV MYH2 ACTN3 UCP3 DUSP29 MYBPC1 MB TNNT1
SGCA LRRC14B MYF6 RYR1 TXLNB APOBEC2 JPH2 MYL1 VGLL2 PRKAG3 SRL MYOZ3 KBTBD13 JPH1 ASB2 CLCN1 SPEG MYPN KCNJ12 NRAP LDB3 PPP1R3A COQ8A LMOD2 LRRC39
MYL11 PLPP7 KLHL41 NT5C1A KLHL40 PDLIM3 CKMT2 TNNC1 MYH1 LRRC30 OBSCN ACTN2 SH3BGR LRRC20 SMPX MUSTN1 MSS51 CORO6 FXYD1 RBM24 RTN2 SMYD1 MYOM1 UNC45B MYO18B
PPP1R3C SHISA4 FBXO40 MYOM2 TCEA3 CAPN3 MYOM3 TRDN CMYA5 TPM2 SGCG KLHL31 ANKRD2 TMEM52 ABRA FHL1 MYH7 CALML6 CAV3 STYXL2 PACSIN3 COX7A1 LRRC2 USP13 PFKFB1
PGM1 CSRP3 NEB ART1 DUSP26 CACNB1 AGL ASB12 TNNI1 PFKM DYRK1B IDI2 ALPK3 PEBP4 SYNPO2L MYL3 TRIM63 XIRP2 ADPRHL1 HSPB6 SYNPO CLIC5 DES PTP4A3 SLC25A4
PKIA MYL2 DCAF6 SVIL PHKA1 MACROD1 TACC2 CACNG6 S100A1 CA3 GAMT BIN1 KLHL34 AK1 TTN SYNPO2 DDIT4L ASB15 SRPK3 SNTA1 ASB5 RPL7P3 PDE4DIP FYCO1 KBTBD12
NMRK2 ART3 MYO18A LSM6 YIPF7 KIF1C FNDC5 CLTCL1 YBX3 PPP1R1A MAPK12 GYS1 MAMSTR HHATL HRC GRIP2 GPD1L RAD23A ABLIM2 CAND2 HSPB7 SIX1 PLCD4 IP6K3 ZBTB47
ZNF106 STBD1 PPP1R27 ACHE PPP2R3A SYNM KLHL30 SCN1B PHKG1 EEF1A2 SLC25A12 CHCHD10 HSPB8 MAST2 CHRNA10 KCNJ11 MLIP CAP2 TBX15 MFN2 NEXN BTBD1 RASA4B PADI2 PRKAA2
DNAJB5 NFE2L1 OPTN RASA4 RHOBTB1 ATP2A2 LMCD1 HOXC10 MYH7B DVL1 CFL2 RPIAP1 FABP3 TBX1 DEPTOR FBXO32 RNF123 RAPSN TRIP10 PRKACA HSPB2 PINK1 CIMIP2B NOS1 CYB5R1
ATP1B4 CACNA2D1 PGPEP1L NNT IL17D OGDH NIPSNAP2 ZYG11B TMEM233 LRRC38 ANKRD39 GOT2 SPTB TRIM7 CTDNEP1 ACO2 SGCD PPP2R3B LMOD3 MYOZ2 CASTOR2 PDK2 ZNF358 UBR3 NFIX
FSD2 CHRND SSPN SCRT2 CPT1B PPP3CB DNASE1L1 COQ10A HOXB8 P2RX6 XIRP1 POPDC3 SETD7 ASB11 ESRRA EPM2A IPO13 IDH2 EHBP1L1 TMEM143 KCNS3 MAFA PPP1R3B LDHD MYLK4

Transcription factor: LBX1 (ladybird homeobox 1)
